Organism: Homo sapiens
Source: ChEA3 tissue library, retina
Content: genes co-expressed with the factor in samples of this tissue

Co-expressed genes (300):
TOB2, ATRN, RETREG3, MECP2, ZNF808, GAREM1, ASPHD2, ATP6V0A1, CYB5D1, ZNF432, TCF20, NAPB, AMIGO1, TSPAN7, SYNGR1, NSF, TTC3P1, CDS2, EFR3A, FXR2, KIF3B, SNAP25, KLHL11, GNAZ, CDS1,
PHF20, ARR3, BBS4, PTPRA, TRIM37, VOPP1, SEPTIN4, PDE6G, NDRG3, TAFA3, LGALSL, SCAMP5, CIPC, ARL3, ENO2, SLC32A1, SYNJ1, PLEKHB1, HIPK1, TSR2, CAMK1D, CLCN4, PACSIN1, HCN1, DNAJC6,
OSBP2, ADD1, FBXO31, RP5-1187M17.10, JPH3, SNPH, SH3GL2, VMA21, PPP1R3F, LRTM1, NECAP1, RTN4RL1, CNGB1, USP11, KRI1, MADD, LAMP5, ALDOC, GRIK1, OPN1LW, SYNDIG1L, TSHZ1, GNB5, ABCG4, CDIP1,
CPNE6, KRT222, NDFIP1, RUNDC1, RDH12, GPRASP1, GNAT1, SLC9A6, SLC24A1, CAMTA1, SMAP2, TMX4, NXPH3, GABRR1, GET1, RASGRF1, SCRN1, IDI2, RP11-169I9.2, OPN1MW3, GPR158, ESRRB, BCL2L13, TERF2IP, REEP6,
SNAP91, PCBP3, MYL4, MAK, HPCAL4, RTBDN, AGPAT3, CLSTN1, GUCA1A, VDAC1, MAP7D2, IDH3A, SNCB, BICRAL, USP2, GRTP1, RNF157, MAP1LC3A, CBX7, OR13J1, LRIT2, GUCA1C, CNNM4, URI1, DNAJC5,
MBNL2, CABP4, RNF111, VPS37A, GABARAPL2, AFF2, ZNF805, MAPK8IP2, CAMK2G, RGS9BP, SLC6A1, FASTKD5, POU6F1, ATP1A3, NEBL, DRD1, SGIP1, DHPS, PAIP2B, WIF1, ZSCAN18, TCEAL6, DSCAML1, PTPRN, C1QL2,
ZDHHC5, NBR1, SHROOM2, CYTH1, ATP8A2, CDC42EP4, PRPH2, DIRAS2, SLC17A7, MCF2, RNF6, RCAN2, SPHKAP, RHPN2, SLC6A6, HLF, GPR152, SPEF1, SMIM45, UBE2QL1, RP11-4K3__A.3, AP3M2, RS1, TPRG1L, SAMD8,
CEP120, NEURL1, ZFR2, FAIM2, C2CD2, MARCHF9, C1orf115, GLS2, CNKSR2, SYP, ASB8, LIN7B, LMTK2, VPS35, LBHD1, PNMA8B, HK1, PPFIA3, MAP4K1, CBX4, BCL2L2, ATP6V1B2, BBOF1, GPR137B, KCNB1,
NGRN, PLCD4, SAMD7, PIP4P1, PCSK2, ESPN, EML2, MOAP1, OXR1, RABEP1, GABARAPL1, SLC12A5, PRPF8, GTPBP1, ANKRD33, NRL, CABP5, STK35, ATF4, TMEM108, PPM1H, ABHD10, GUCY2D, ELOVL4, SYNGR3,
DDC, ABHD8, EZH1, TNRC6B, RAB18, TUSC2, NAP1L2, TRAC, WDTC1, OSBPL2, AMPH, OPN1SW, MEF2D, GBA2, GUCY1B1, LRIT1, DOK5, RDH8, TMEM237, GABRG2, HCN2, DOC2B, MAP7, TOM1L2, RP1L1,
SPOCK2, RPP25, MXRA7, TCEAL2, ZBED1, AGT, TMEM221, NRTN, RP11-23J9.3, SMIM24, KIF16B, PCARE, ENDOV, BTBD3, TULP1, AKAP8L, DTNBP1, MAPK4, KCNJ14, ZNF772, SLC24A2, PROM1, RAX2, RHO, NAPA,
DYNC1I1, ZNF540, COG7, SPINK4, IMPG1, NDRG4, PINK1, KCNIP2, STXBP1, ARHGAP44, ENPP5, NOL4L, TMEM59L, TMCC2, RAB3A, LSM14A, AANAT, PDE6B, FMN1, KIAA0513, ROM1, SLC6A9, SLC25A4, AKAP11, PRCD

Transcription factor: ZNF41 (zinc finger protein 41)
